# MORC2

Organism: Homo sapiens
Source: miEAA, NPInter mature

microRNAs (2):
- hsa-miR-125a-3p
- hsa-miR-615-3p
